Organism: Homo sapiens
Source: Harmonizome dataset Pathway Commons Protein-Protein Interactions
Set type: interacting protein
Association: protein-protein associations from low-throughput or high-throughput protein-protein interaction data
Measurement: association by data aggregation

Genes (100):
- ECE1 (endothelin converting enzyme 1)
- CLN5 (CLN5 lysosomal BMP synthase)
- ERO1A (endoplasmic reticulum oxidoreductase 1 alpha)
- STT3A (STT3 oligosaccharyltransferase complex catalytic subunit A)
- LNPEP (leucyl and cystinyl aminopeptidase)
- PSAP (prosaposin)
- TPP1 (tripeptidyl peptidase 1)
- ATP1B3 (ATPase Na+/K+ transporting subunit beta 3)
- ATP6AP1 (ATPase H+ transporting accessory protein 1)
- GBA1 (glucosylceramidase beta 1)
- SUMF1 (sulfatase modifying factor 1)
- SETD3 (SET domain containing 3, actin N3(tau)-histidine methyltransferase)
- VPS37C (VPS37C subunit of ESCRT-I)
- CD44 (CD44 molecule (IN blood group))
- LGALS3BP (galectin 3 binding protein)
- M6PR (mannose-6-phosphate receptor, cation dependent)
- COLGALT1 (collagen beta(1-O)galactosyltransferase 1)
- LAMA5 (laminin subunit alpha 5)
- ITGAV (integrin subunit alpha V)
- PLOD3 (procollagen-lysine,2-oxoglutarate 5-dioxygenase 3)
- TSPEAR (thrombospondin type laminin G domain and EAR repeats)
- PIGR (polymeric immunoglobulin receptor)
- TREML2 (triggering receptor expressed on myeloid cells like 2)
- CD36 (CD36 molecule (CD36 blood group))
- GNS (glucosamine (N-acetyl)-6-sulfatase)
- ITGA3 (integrin subunit alpha 3)
- BTD (biotinidase)
- SEL1L (SEL1L adaptor subunit of SYVN1 ubiquitin ligase)
- POFUT4 (protein O-fucosyltransferase 4)
- L1CAM (L1 cell adhesion molecule)
- TXNDC15 (thioredoxin domain containing 15)
- SGSH (N-sulfoglucosamine sulfohydrolase)
- BTN2A1 (butyrophilin subfamily 2 member A1)
- ACP2 (acid phosphatase 2, lysosomal)
- GLMP (glycosylated lysosomal membrane protein)
- PIGT (phosphatidylinositol glycan anchor biosynthesis class T)
- ADGRE5 (adhesion G protein-coupled receptor E5)
- HEXA (hexosaminidase subunit alpha)
- ADNP (activity dependent neuroprotector homeobox)
- LAMP2 (lysosome associated membrane protein 2)
- COL5A1 (collagen type V alpha 1 chain)
- ITGA5 (integrin subunit alpha 5)
- FKBP10 (FKBP prolyl isomerase 10)
- CD109 (CD109 molecule)
- SCARB1 (scavenger receptor class B member 1)
- TUBB4A (tubulin beta 4A class IVa)
- PIGS (phosphatidylinositol glycan anchor biosynthesis class S)
- SIAE (sialic acid acetylesterase)
- TMX3 (thioredoxin related transmembrane protein 3)
- PCYOX1 (prenylcysteine oxidase 1)
- LAMC1 (laminin subunit gamma 1)
- STOM (stomatin)
- GUSB (glucuronidase beta)
- CLPTM1 (CLPTM1 regulator of GABA type A receptor forward trafficking)
- NPC1 (NPC intracellular cholesterol transporter 1)
- SLC3A2 (solute carrier family 3 member 2)
- EMC1 (ER membrane protein complex subunit 1)
- P3H1 (prolyl 3-hydroxylase 1)
- BSG (basigin (Ok blood group))
- SCARB2 (scavenger receptor class B member 2)
- HYOU1 (hypoxia up-regulated 1)
- CLU (clusterin)
- CTSD (cathepsin D)
- PLA2G15 (phospholipase A2 group XV)
- MARCKS (myristoylated alanine rich protein kinase C substrate)
- IGF2R (insulin like growth factor 2 receptor)
- SSR1 (signal sequence receptor subunit 1)
- FKBP9 (FKBP prolyl isomerase 9)
- NOMO1 (NODAL modulator 1)
- MAN2B1 (mannosidase alpha class 2B member 1)
- SERPINA1 (serpin family A member 1)
- NCEH1 (neutral cholesterol ester hydrolase 1)
- NCSTN (nicastrin)
- DPP7 (dipeptidyl peptidase 7)
- PODXL2 (podocalyxin like 2)
- STT3B (STT3 oligosaccharyltransferase complex catalytic subunit B)
- CRTAP (cartilage associated protein)
- LAMP1 (lysosome associated membrane protein 1)
- HSPA13 (heat shock protein family A (Hsp70) member 13)
- GAA (alpha glucosidase)
- SUN2 (Sad1 and UNC84 domain containing 2)
- FOLR1 (folate receptor alpha)
- P4HA1 (prolyl 4-hydroxylase subunit alpha 1)
- TFRC (transferrin receptor)
- P4HTM (prolyl 4-hydroxylase, transmembrane)
- NUP210 (nucleoporin 210)
- CD276 (CD276 molecule)
- PLOD1 (procollagen-lysine,2-oxoglutarate 5-dioxygenase 1)
- DNASE2 (deoxyribonuclease 2, lysosomal)
- PPT1 (palmitoyl-protein thioesterase 1)
- TPBG (trophoblast glycoprotein)
- FBN1 (fibrillin 1)
- DSG1 (desmoglein 1)
- PLOD2 (procollagen-lysine,2-oxoglutarate 5-dioxygenase 2)
- A2M (alpha-2-macroglobulin)
- APMAP (adipocyte plasma membrane associated protein)
- PLXNB2 (plexin B2)
- ASAH1 (N-acylsphingosine amidohydrolase 1)
- TUBB (tubulin beta class I)
- ITGB1 (integrin subunit beta 1)

Gene set: EYS
eyes shut homolog (Drosophila). The product of this gene contains multiple epidermal growth factor (EGF)-like and LamG domains. The protein is expressed in the photoreceptor layer of the retina, and the gene is mutated in autosomal recessive retinitis pigmentosa. Multiple transcript variants encoding different isoforms have been found for this gene. [provided by RefSeq, Dec 2008] (NCBI Entrez Gene Database, 346007)
Link: http://www.ncbi.nlm.nih.gov/gene/346007
